# grooming behavior

Organism: Mus musculus
Source: miEAA, miRPathDB GO Biological process mature

microRNAs (1):
- mmu-miR-16-5p
